Organism: Mus musculus
Source: Gene Ontology annotations
Aspect: biological process
Evidence codes: IBA biological aspect of ancestor; IDA direct assay; IEA electronic annotation; IGI genetic interaction; IMP mutant phenotype; ISO sequence orthology

Genes annotated directly (10):
- Dcaf1 (DDB1 and CUL4 associated factor 1): involved in, IMP PMID:22157821
- Rag2: acts upstream of or within, IGI with Rag1 (occurs in fibroblast) PMID:2360047 | involved in, IMP PMID:1547488; IMP PMID:18033247; IBA
- Lig4 (ligase IV, DNA, ATP-dependent): acts upstream of or within, IMP (occurs in fibroblast) PMID:10716994; IDA PMID:15194694 | involved in, IEA; ISO
- Rag1: acts upstream of or within, IGI with Rag2 (occurs in fibroblast) PMID:2360047 | involved in, IMP PMID:10601033; IMP PMID:1547488; IMP PMID:20122409; IMP PMID:8284210; 3 more
- Xrcc4 (X-ray repair complementing 4): acts upstream of or within, IMP (occurs in fibroblast) PMID:10716994; IDA PMID:15194694
- Xrcc6 (X-ray repair cross complementing 6): acts upstream of or within, IMP (occurs in fibroblast) PMID:10716994
- Prkdc (protein kinase, DNA activated, catalytic polypeptide): acts upstream of or within, IGI with Atm PMID:23836881
- Hmgb1 (high mobility group box 1): involved in, IEA; ISO
- Atm (ataxia telangiectasia mutated): acts upstream of or within, IGI with Prkdc PMID:23836881
- Dclre1c (DNA cross-link repair 1C): acts upstream of or within, IMP PMID:23836881

Further genes annotated to more specific terms (13):
- Foxp1 (forkhead box P1)
- Tcf3 (transcription factor 3)
- Smc2 (structural maintenance of chromosomes 2)
- Smc4 (structural maintenance of chromosomes 4)
- Tcf7 (transcription factor 7, T cell specific)
- Yy1 (YY1 transcription factor)
- Lef1 (lymphoid enhancer binding factor 1)
- Polb (polymerase (DNA directed), beta)
- Nhej1 (non-homologous end joining factor 1)
- Ezh2 (enhancer of zeste 2 polycomb repressive complex 2 subunit)
- Bcl11b (B cell leukemia/lymphoma 11B)
- Ncaph (non-SMC condensin I complex, subunit H)
- Cyren (cell cycle regulator of NHEJ)

GO term: V(D)J recombination
The process in which immune receptor V, D, and J, or V and J gene segments, depending on the specific receptor, are recombined within a single locus utilizing the conserved heptamer and nonomer recombination signal sequences (RSS).
Identifier: GO:0033151
Synonyms: V(D)J joining; V-D-J joining; V-D-J recombination; V-J joining; V-J recombination
Parent terms: is a somatic diversification of immune receptors via germline recombination within a single locus
Child terms with annotated genes: immunoglobulin V(D)J recombination (13); T cell receptor V(D)J recombination (5)
